PPP1R2 (Homo sapiens): relations recorded in curated interaction databases

PPP1R2 interacts with AAK1 (BioGRID) [PMID 36736316]; AATK (IntAct/BioGRID) [PMID 35384245]; APP (IntAct) [PMID 32814053]; BICD2 (BioGRID) [PMID 28718761]; BMP2K (BioGRID) [PMID 36736316]; CDK5 (HPRD) [PMID 11320080]; CFTR (IntAct) [PMID 36012204]; CIAPIN1 (BioGRID) [PMID 22939629]; CSNK2A1 (HPRD) [PMID 8288648]; CSNK2A2 (HPRD) [PMID 8288648]; DCAF15 (BioGRID) [PMID 31452512]; DCPS (BioGRID) [PMID 22863883]; DYRK1A (BioGRID) [PMID 31024071]; EIF4G3 (BioGRID) [PMID 35831314]; ELAVL1 (BioGRID) [PMID 19322201]; EWSR1 (BioGRID) [PMID 24999758]; G6PD (BioGRID) [PMID 22863883]; GINS4 (BioGRID) [PMID 22863883]; GSK3A (IntAct/BioGRID) [PMID 23602568, 27684187, 33961781, 36736316, 36779422]; GSK3B (IntAct/BioGRID/HPRD) [PMID 12761178, 23455922, 23602568, 29568061, 36736316, 36779422]; GTF2H5 (IntAct/BioGRID) [PMID 26496610]; H2BC10 (IntAct/BioGRID) [PMID 25281560]; H2BC4 (IntAct/BioGRID) [PMID 25281560]; H2BC6 (IntAct/BioGRID) [PMID 25281560]; H2BC7 (IntAct/BioGRID) [PMID 25281560].
PPP1R2 interacts with H2BC8 (IntAct/BioGRID) [PMID 25281560]; HSPA1A (BioGRID) [PMID 33961781]; HSPA1B (BioGRID) [PMID 33961781]; HSPA7 (BioGRID) [PMID 33961781]; ISOC1 (BioGRID) [PMID 22863883]; KDM2A (BioGRID) [PMID 26344197]; LMTK2 (IntAct/BioGRID/HPRD) [PMID 12393858, 35384245]; MSN (BioGRID) [PMID 22863883]; MYC (IntAct) [PMID 20195357]; NAE1 (BioGRID) [PMID 22863883]; NCDN (BioGRID) [PMID 22863883]; NEK2 (BioGRID/HPRD) [PMID 12221103]; NSFL1C (BioGRID) [PMID 22863883]; PDHA1 (BioGRID) [PMID 22863883]; PDIA4 (BioGRID) [PMID 22863883]; PDIA5 (BioGRID) [PMID 26344197]; PIN1 (BioGRID) [PMID 18062707]; PLPBP (BioGRID) [PMID 22863883]; PML (BioGRID) [PMID 34795231]; POLR2G (BioGRID) [PMID 26344197]; PPP1CA (IntAct/DIP/BioGRID/HPRD) [PMID 10807923, 20826336, 22321011, 25593058, 26186194, 27173435 and 5 more]; PPP1CB (IntAct/BioGRID) [PMID 17353931, 26344197, 26496610, 27880917, 28330616]; PPP1CC (IntAct/DIP/BioGRID/HPRD) [PMID 8119416, 10807923, 12761178, 21382349, 24366813, 26186194 and 6 more]; PPP1R11 (BioGRID) [PMID 26344197]; PPP1R3A (BioGRID) [PMID 24366813].
PPP1R2 interacts with PPP1R7 (BioGRID) [PMID 26344197]; PPP1R9A (HPRD) [PMID 12270929]; PPP1R9B (BioGRID/HPRD) [PMID 12270929]; PRCP (BioGRID) [PMID 22863883]; RAP1GDS1 (BioGRID) [PMID 22863883]; SFN (BioGRID) [PMID 26344197]; SLK (BioGRID) [PMID 26344197]; SULT1C3 (BioGRID) [PMID 26344197]; TAF1 (BIND) [PMID 12808131]; TATDN1 (BioGRID) [PMID 22863883]; TERF2IP (IntAct/BioGRID) [PMID 21044950]; THOC7 (IntAct/BioGRID) [PMID 26496610]; TINF2 (IntAct/BioGRID) [PMID 21044950]; TNFAIP8 (BioGRID) [PMID 22863883]; TP53BP2 (IntAct/BioGRID) [PMID 24366813]; TPRN (BioGRID) [PMID 33961781]; TRIM67 (BioGRID) [PMID 36215168]; TUFM (BioGRID) [PMID 22863883]; VCL (BioGRID) [PMID 22863883]; YWHAE (BioGRID) [PMID 22863883]; ZNF622 (BioGRID) [PMID 22863883]; ZRANB1 (BioGRID) [PMID 35944360].